GO term: protein-hormone receptor activity
Species: Canis lupus familiaris
Database: Gene Ontology annotations
Description: Combining with a protein hormone to initiate a change in cell activity.
Identifier: GO:0016500
Parent terms: is a signaling receptor activity
Child terms with annotated genes: follicle-stimulating hormone receptor activity (1); luteinizing hormone receptor activity (1); gonadotropin-releasing hormone receptor activity (3); thyroid-stimulating hormone receptor activity (1); insulin receptor activity (3); melanin-concentrating hormone receptor activity (2); choriogonadotropin hormone receptor activity (1); adipokinetic hormone receptor activity (3)
Aspect: molecular function
Evidence codes: IEA electronic annotation

Genes annotated directly: enables, IEA (8):
LGR6, TSHR, LHCGR, RXFP2, LGR4, GNRHR, EXTL3, FSHR

Further genes annotated to more specific terms (10):
- INSR (insulin receptor)
- CMKLR2 (chemerin chemokine-like receptor 2)
- IGF1R (insulin like growth factor 1 receptor)
- ADIPOR2 (adiponectin receptor 2)
- MCHR2 (melanin concentrating hormone receptor 2)
- INSRR (insulin receptor related receptor)
- GPR173 (G protein-coupled receptor 173)
- CMKLR1 (chemerin chemokine-like receptor 1)
- MCHR1 (melanin concentrating hormone receptor 1)
- A0A8I3P898
